# lamellipodium membrane

Organism: Homo sapiens
Source: miEAA, miRPathDB GO Cellular component mature

microRNAs (4):
hsa-miR-486-3p, hsa-miR-199a-5p, hsa-miR-34a-5p, hsa-miR-193b-3p
